Organism: Xenopus tropicalis
Source: Alliance of Genome Resources disease annotations
Evidence codes: IEA electronic annotation

Associated genes (1):
- znf408 (zinc finger protein 408): implicated via orthology, IEA based on ZNF408 (Hsa)

Disease: exudative vitreoretinopathy 6
An exudative vitreoretinopathy that has material basis in heterozygous mutation in the ZNF408 gene on chromosome 11p11.2.
Identifier: DOID:0111410
Synonyms: EVR6
Parent terms: is a exudative vitreoretinopathy; is a autosomal dominant disease
